Organism: Homo sapiens
Source: Harmonizome dataset GeneSigDB Published Gene Signatures
Set type: PubMedID
Association: gene-PubMedID associations by PubMedID of publication reporting gene signature
Measurement: association by data aggregation

Genes (26):
- COQ8A (coenzyme Q8A)
- HLA-B (major histocompatibility complex, class I, B)
- GCLC (glutamate-cysteine ligase catalytic subunit)
- EMP3 (epithelial membrane protein 3 (MAM blood group))
- ALDH7A1 (aldehyde dehydrogenase 7 family member A1)
- STAT1 (signal transducer and activator of transcription 1)
- HLA-A (major histocompatibility complex, class I, A)
- NONO (non-POU domain containing octamer binding)
- C1S (complement C1s)
- HNRNPH2 (heterogeneous nuclear ribonucleoprotein H2)
- HLA-DQA1 (major histocompatibility complex, class II, DQ alpha 1)
- SSX3 (SSX family member 3)
- FUCA1 (alpha-L-fucosidase 1)
- BTN3A2 (butyrophilin subfamily 3 member A2)
- HLA-F (major histocompatibility complex, class I, F)
- PTP4A2 (protein tyrosine phosphatase 4A2)
- HNRNPC (heterogeneous nuclear ribonucleoprotein C)
- PRKAR1B (protein kinase cAMP-dependent type I regulatory subunit beta)
- CD83 (CD83 molecule)
- NEU1 (neuraminidase 1)
- RXRB (retinoid X receptor beta)
- GOT1 (glutamic-oxaloacetic transaminase 1)
- TAF9 (TATA-box binding protein associated factor 9)
- HMGCL (3-hydroxy-3-methylglutaryl-CoA lyase)
- MMP7 (matrix metallopeptidase 7)
- LGMN (legumain)

Set: 18398031-Fig1
Study: PMID:18398031
Link: http://genesigdb.org/genesigdb/signaturedetail.jsp?signatureId=18398031-Fig1
